Organism: Rattus norvegicus
Source: Rat Genome Database disease ontology annotations
Evidence codes: ISO sequence orthology

Genes annotated directly (4):
- Aff2 (ALF transcription elongation factor 2): ISO from ClinVar PMID:25741868
- Camta1 (calmodulin binding transcription activator 1): ISO from ClinVar PMID:25741868
- Huwe1 (HECT, UBA and WWE domain containing E3 ubiquitin protein ligase 1): ISO from CTD; ISO from OMIM; ISO from ClinVar PMID:17576681
- Ski (Ski proto-oncogene): ISO from ClinVar PMID:25741868

Disease: syndromic X-linked intellectual disability Turner type
A syndromic X-linked intellectual disability characterized by moderate to severe intellectual deficit in boys and moderate intellectual deficit in girls, macrocephaly, and holoprosencephaly present in some cases that has material basis in mutation in the HUWE1 gene on chromosome Xp11.22.
Identifier: DOID:0060811
Synonyms: Brooks-Wisniewski-Brown syndrome; HUWE1-related condition; JMS; Juberg-Marsidi mental retardation syndrome; Juberg-Marsidi syndrome; mental retardation and macrocephaly syndrome
Parent terms: is a syndromic X-linked intellectual disability; is a X-linked recessive disease; is a syndrome; is a Facies; is a Macrocephaly; is a Growth Disorders; is a Muscle Spasticity
